CFAP57 (Homo sapiens): relations recorded in curated interaction databases

CFAP57 interacts with ACE2 (BioGRID) [PMID 36057605]; APOD (BioGRID) [PMID 33961781]; CAVIN1 (IntAct/BioGRID) [PMID 30021884]; DDX24 (BioGRID) [PMID 35864588]; FOS (HPRD) [PMID 15867431]; HIF1AN (IntAct) [PMID 29426014]; HSPA8 (BioGRID) [PMID 33961781]; PRKN (BioGRID) [PMID 35256949]; RNF123 (BioGRID) [PMID 29676528]; TRAF2 (HPRD) [PMID 14743216]; UFL1 (BioGRID) [PMID 32807901].